MP:0008706 decreased interleukin-6 secretion
Mus musculus, Enrichr library MGI Mammalian Phenotype 2017

Set type: genes associated with a phenotype

Genes (68):
- Apoe (apolipoprotein E)
- Azi2 (5-azacytidine induced gene 2)
- Cc2d1a (coiled-coil and C2 domain containing 1A)
- Ccr2 (C-C motif chemokine receptor 2)
- Ccr5 (C-C motif chemokine receptor 5)
- Cd14 (CD14 antigen)
- Cd200r1 (CD200 receptor 1)
- Clec4n (C-type lectin domain family 4, member n)
- Clic4 (chloride intracellular channel 4)
- Cnpy3 (canopy FGF signaling regulator 3)
- Coro1a (coronin, actin binding protein 1A)
- Cxcl5 (C-X-C motif chemokine ligand 5)
- Dhx58 (DExH-box helicase 58)
- F3 (coagulation factor III, tissue factor)
- Fastk (Fas-activated serine/threonine kinase)
- Fcer1g (Fc receptor, IgE, high affinity I, gamma polypeptide)
- Gadd45b (growth arrest and DNA-damage-inducible 45 beta)
- Ido2 (indoleamine 2,3-dioxygenase 2)
- Ifit2 (interferon-induced protein with tetratricopeptide repeats 2)
- Ifnar1 (interferon (alpha and beta) receptor 1)
- Ikbkb (inhibitor of kappaB kinase beta)
- Ikbkg (inhibitor of kappaB kinase gamma)
- Il17rb (interleukin 17 receptor B)
- Il1r1 (interleukin 1 receptor, type I)
- Il1rap (interleukin 1 receptor accessory protein)
- Il33 (interleukin 33)
- Irak2 (interleukin-1 receptor-associated kinase 2)
- Irak4 (interleukin-1 receptor-associated kinase 4)
- Irf5 (interferon regulatory factor 5)
- Lgmn (legumain)
- Ly96 (lymphocyte antigen 96)
- Map3k8 (mitogen-activated protein kinase kinase kinase 8)
- Mex3c (mex3 RNA binding family member C)
- Mir155 (microRNA 155)
- Mtdh (metadherin)
- Myd88 (myeloid differentiation primary response gene 88)
- Nampt (nicotinamide phosphoribosyltransferase)
- Ndrg2 (N-myc downstream regulated gene 2)
- Nfkb1 (nuclear factor of kappa light polypeptide gene enhancer in B cells 1, p105)
- Nfkbiz (nuclear factor of kappa light polypeptide gene enhancer in B cells inhibitor, zeta)
- Nod1 (nucleotide-binding oligomerization domain containing 1)
- Pbk (PDZ binding kinase)
- Peli1 (pellino 1)
- Pim2 (Pim2, proto-oncogene, serine/threonine kinase)
- Pla2g2d (phospholipase A2, group IID)
- Retnlb (resistin like beta)
- Cd36 (CD36 molecule)
- Sgms1 (sphingomyelin synthase 1)
- Siglec1 (sialic acid binding Ig-like lectin 1, sialoadhesin)
- Slc15a4 (solute carrier family 15, member 4)
- Smad3 (SMAD family member 3)
- Sqstm1 (sequestosome 1)
- Stim1 (stromal interaction molecule 1)
- Ticam1 (TIR domain containing adaptor molecule 1)
- Ticam2 (TIR domain containing adaptor molecule 2)
- Tirap (toll-interleukin 1 receptor (TIR) domain-containing adaptor protein)
- Tlr1 (toll-like receptor 1)
- Tlr4 (toll-like receptor 4)
- Tlr5 (toll-like receptor 5)
- Tlr6 (toll-like receptor 6)
- Tnfaip3 (tumor necrosis factor, alpha-induced protein 3)
- Tnfrsf14 (tumor necrosis factor receptor superfamily, member 14 (herpesvirus entry mediator))
- Tnfrsf1a (tumor necrosis factor receptor superfamily, member 1a)
- Tnfsf11 (tumor necrosis factor (ligand) superfamily, member 11)
- Tollip (toll interacting protein)
- Tradd (TNFRSF1A-associated via death domain)
- Traf6 (TNF receptor-associated factor 6)
- Vdr (vitamin D (1,25-dihydroxyvitamin D3) receptor)
